Organism: Mus musculus
Source: miEAA, miRPathDB WikiPathways mature

microRNAs (6):
mmu-miR-483-5p, mmu-miR-29b-1-5p, mmu-miR-155-5p, mmu-miR-155-3p, mmu-miR-96-3p, mmu-miR-151-5p

microRNA set: Leptin Insulin Overlap
